peptidyl-pyroglutamic acid biosynthetic process, using glutaminyl-peptide cyclotransferase (GO:0017186)
Homo sapiens, miEAA, GO Annotations indirect mature

microRNAs (89):
- hsa-miR-10a-5p
- hsa-miR-10b-5p
- hsa-miR-1225-3p
- hsa-miR-1227-3p
- hsa-miR-1233-3p
- hsa-miR-1247-3p
- hsa-miR-1273h-5p
- hsa-miR-1323
- hsa-miR-149-3p
- hsa-miR-155-5p
- hsa-miR-216a-5p
- hsa-miR-216b-5p
- hsa-miR-219b-3p
- hsa-miR-24-3p
- hsa-miR-302f
- hsa-miR-3065-3p
- hsa-miR-30b-3p
- hsa-miR-30c-1-3p
- hsa-miR-30c-2-3p
- hsa-miR-3122
- hsa-miR-3190-5p
- hsa-miR-323b-3p
- hsa-miR-363-5p
- hsa-miR-3672
- hsa-miR-3675-3p
- hsa-miR-3689a-3p
- hsa-miR-3689b-3p
- hsa-miR-3689c
- hsa-miR-3689d
- hsa-miR-383-3p
- hsa-miR-3913-3p
- hsa-miR-3913-5p
- hsa-miR-3926
- hsa-miR-3940-3p
- hsa-miR-4252
- hsa-miR-4284
- hsa-miR-4293
- hsa-miR-431-3p
- hsa-miR-4470
- hsa-miR-450a-1-3p
- hsa-miR-4662a-5p
- hsa-miR-4676-5p
- hsa-miR-4684-5p
- hsa-miR-4725-5p
- hsa-miR-4728-5p
- hsa-miR-4786-5p
- hsa-miR-4793-3p
- hsa-miR-4797-5p
- hsa-miR-489-3p
- hsa-miR-505-5p
- hsa-miR-508-5p
- hsa-miR-5186
- hsa-miR-548o-3p
- hsa-miR-548s
- hsa-miR-5586-3p
- hsa-miR-564
- hsa-miR-5708
- hsa-miR-575
- hsa-miR-646
- hsa-miR-6512-3p
- hsa-miR-6513-5p
- hsa-miR-6720-5p
- hsa-miR-6745
- hsa-miR-6778-3p
- hsa-miR-6779-5p
- hsa-miR-6780a-5p
- hsa-miR-6785-5p
- hsa-miR-6787-3p
- hsa-miR-6788-5p
- hsa-miR-6799-5p
- hsa-miR-6807-5p
- hsa-miR-6814-5p
- hsa-miR-6827-5p
- hsa-miR-6849-3p
- hsa-miR-6851-5p
- hsa-miR-6858-3p
- hsa-miR-6864-3p
- hsa-miR-6880-5p
- hsa-miR-6883-5p
- hsa-miR-7106-5p
- hsa-miR-759
- hsa-miR-766-3p
- hsa-miR-769-5p
- hsa-miR-7703
- hsa-miR-7847-3p
- hsa-miR-7854-3p
- hsa-miR-873-5p
- hsa-miR-887-5p
- hsa-miR-942-3p
